Gene list: irregular epiphyses
Species: Homo sapiens
Database: Harmonizome dataset HPO Gene-Disease Associations
Description: An alteration of the normally smooth contour of the epiphysis leading to an irregular appearance. (Human Phenotype Ontology, HP_0010582)
Link: http://compbio.charite.de/hpoweb/showterm?id=HP:0010582
Set type: phenotype
Association: gene-phenotype associations by mapping disease genes to disease phenotypes
Measurement: association by data aggregation

Genes (12):
COL9A2, COL2A1, MATN3, COL9A3, TRAPPC2, ADAMTSL2, DYM, COL11A1, KIF22, COMP, SLC26A2, CDC6
